GO term: positive regulation of transcription elongation by RNA polymerase II
Species: Homo sapiens
Database: Gene Ontology annotations
Description: Any process that activates or increases the frequency, rate or extent of transcription elongation, the extension of an RNA molecule after transcription initiation and promoter clearance by the addition of ribonucleotides, catalyzed by RNA polymerase II.
Identifier: GO:0032968
Synonyms: positive regulation of RNA elongation from RNA polymerase II promoter; positive regulation of transcription elongation from RNA polymerase II promoter
Parent terms: is a positive regulation of DNA-templated transcription, elongation; is a regulation of transcription elongation by RNA polymerase II; is a positive regulation of transcription by RNA polymerase II
Regulates: positively regulates transcription elongation by RNA polymerase II
Aspect: biological process
Evidence codes: IBA biological aspect of ancestor; IDA direct assay; IEA electronic annotation; IMP mutant phenotype; IPI physical interaction; ISS sequence or structural similarity; NAS non-traceable author statement; TAS traceable author statement

Genes annotated directly (51):
- AFF1 (ALF transcription elongation factor 1): involved in, IMP (happens during DNA damage response) PMID:41062835
- BRD4 (bromodomain containing 4): acts upstream of or within, IMP PMID:18039861 | involved in, IDA PMID:19103749
- CCNK (cyclin K): involved in, IDA PMID:22988298; IDA PMID:26748711
- CCNT1 (cyclin T1): involved in, IDA PMID:29849146; IDA PMID:30134174; IDA PMID:35393539; IDA PMID:9499409; 1 more
- CCNT2 (cyclin T2): involved in, IDA PMID:9499409; IEA
- CDC73 (cell division cycle 73): involved in, IBA
- CDK12 (cyclin dependent kinase 12): involved in, IDA PMID:22988298; IBA; IEA
- CDK13 (cyclin dependent kinase 13): involved in, IDA PMID:26748711; IBA; IEA
- CDK9 (cyclin dependent kinase 9): involved in, IDA PMID:14701750; IDA PMID:29849146; IDA PMID:30134174; IDA PMID:9499409
- EAPP (E2F associated phosphoprotein): acts upstream of or within, IDA PMID:15716352
- ELL (elongation factor for RNA polymerase II): involved in, IMP PMID:23932780; IBA
- ELL2 (elongation factor for RNA polymerase II 2): involved in, IBA
- ELL3 (elongation factor for RNA polymerase II 3): involved in, IBA
- LDB1 (LIM domain binding 1): involved in, ISS; IEA
- MED1 (mediator complex subunit 1): involved in, NAS PMID:11559591
- MED10 (mediator complex subunit 10): involved in, NAS PMID:11559591
- MED11 (mediator complex subunit 11): involved in, NAS PMID:11559591
- MED14 (mediator complex subunit 14): involved in, NAS PMID:11559591
- MED15 (mediator complex subunit 15): involved in, NAS PMID:11559591
- MED16 (mediator complex subunit 16): involved in, NAS PMID:11559591
- MED17 (mediator complex subunit 17): involved in, NAS PMID:11559591
- MED18 (mediator complex subunit 18): involved in, NAS PMID:11559591
- MED19 (mediator complex subunit 19): involved in, NAS PMID:11559591
- MED20 (mediator complex subunit 20): involved in, NAS PMID:11559591
- MED21 (mediator complex subunit 21): involved in, NAS PMID:11559591
- MED22 (mediator complex subunit 22): involved in, NAS PMID:11559591
- MED23 (mediator complex subunit 23): involved in, NAS PMID:11559591
- MED24 (mediator complex subunit 24): involved in, NAS PMID:11559591
- MED25 (mediator complex subunit 25): involved in, NAS PMID:11559591
- MED26 (mediator complex subunit 26): involved in, NAS PMID:11559591
- MED27 (mediator complex subunit 27): involved in, NAS PMID:11559591
- MED28 (mediator complex subunit 28): involved in, NAS PMID:11559591
- MED29 (mediator complex subunit 29): involved in, NAS PMID:11559591
- MED30 (mediator complex subunit 30): involved in, NAS PMID:11559591
- MED31 (mediator complex subunit 31): involved in, NAS PMID:11559591
- MED4 (mediator complex subunit 4): involved in, NAS PMID:11559591
- MED6 (mediator complex subunit 6): involved in, NAS PMID:11559591
- MED7 (mediator complex subunit 7): involved in, NAS PMID:11559591
- MED8 (mediator complex subunit 8): involved in, NAS PMID:11559591
- MED9 (mediator complex subunit 9): involved in, NAS PMID:11559591
- NCBP1 (nuclear cap binding protein subunit 1): involved in, NAS PMID:21536667
- NCBP2 (nuclear cap binding protein subunit 2): involved in, NAS PMID:21536667
- PPP1CA (protein phosphatase 1 catalytic subunit alpha): involved in, IDA PMID:39603239; IDA PMID:39603240
- PPP1R10 (protein phosphatase 1 regulatory subunit 10): involved in, IDA PMID:39603239; IDA PMID:39603240
- PWWP2A (PWWP domain containing 2A): involved in, ISS; IEA
- PWWP2B (PWWP domain containing 2B): involved in, ISS; IEA
- SUPT5H (SPT5 homolog, DSIF elongation factor subunit): involved in, IDA PMID:16427012
- TCERG1 (transcription elongation regulator 1): involved in, TAS PMID:20215116
- TOX4 (TOX high mobility group box family member 4): involved in, IDA PMID:39603239; IDA PMID:39603240
- WDR82 (WD repeat domain 82): involved in, IDA PMID:39603239; IDA PMID:39603240
- ZMYND8 (zinc finger MYND-type containing 8): involved in, IMP PMID:26655721; IPI with CDK9 PMID:30134174

Genes annotated directly: involved in, IEA (4):
BTBD18 GTF2F1 MAP2K1 CTNNB1

Complexes and other annotated entities (7):
- Core mediator complex: involved in, NAS PMID:11559591
- Cyclin K-CDK12 complex: involved in, IDA PMID:22988298
- Cyclin K-CDK13 complex: involved in, IDA PMID:26748711
- Nuclear cap-binding complex: involved in, NAS PMID:21536667
- Positive transcription elongation factor B, CDK9-cyclinT1 complex: involved in, IDA PMID:9499409
- Positive transcription elongation factor B, CDK9-cyclinT2a complex: involved in, IDA PMID:9499409
- Positive transcription elongation factor B, CDK9-cyclinT2b complex: involved in, IDA PMID:9499409
